GO term: glutamate-5-semialdehyde dehydrogenase (NADP+) activity
Species: Candidozyma auris
Database: Gene Ontology annotations
Description: Catalysis of the reaction: L-glutamate 5-semialdehyde + NADP+ + phosphate = L-glutamyl 5-phosphate + H+ + NADPH.
Identifier: GO:0004350
Synonyms: glutamate-phosphate reductase activity; glutamylphosphate reductase activity
Parent terms: is a oxidoreductase activity, acting on the aldehyde or oxo group of donors, NAD or NADP as acceptor
Aspect: molecular function
Evidence codes: IEA electronic annotation

Genes annotated directly (1):
- CJI97_004688: enables, IEA
